Organism: Xenopus laevis
Source: Gene Ontology annotations
Aspect: biological process
Evidence codes: IEA electronic annotation; ISS sequence or structural similarity

Genes annotated directly: acts upstream of or within, IEA (5):
cul4a.L, cul4a.S, ddb2.L, rbx1.L, rbx1.S

Genes annotated directly: acts upstream of or within, ISS (4):
aurkb.S, aurkb.L, cops9.S, eif2s1.S

Further genes annotated to more specific terms (5):
- opn5.L (opsin 5 L homeolog)
- crip1.L (cysteine-rich protein 1 (intestinal) L homeolog)
- xpa.L (xeroderma pigmentosum, complementation group A L homeolog)
- opn5.S (opsin 5 S homeolog)
- crip1.S (cysteine-rich protein 1 (intestinal) S homeolog)

GO term: cellular response to UV
Any process that results in a change in state or activity of a cell (in terms of movement, secretion, enzyme production, gene expression, etc.) as a result of an ultraviolet radiation (UV light) stimulus. Ultraviolet radiation is electromagnetic radiation with a wavelength in the range of 10 to 380 nanometers.
Identifier: GO:0034644
Synonyms: cellular response to ultraviolet light stimulus; cellular response to ultraviolet radiation stimulus; cellular response to UV light stimulus; cellular response to UV radiation stimulus
Parent terms: is a response to UV; is a cellular response to light stimulus
Child terms with annotated genes: phototransduction, UV (2); UV-damage excision repair (1); cellular response to UV-B (2)
